Organism: Homo sapiens
Source: miEAA, GO Annotations indirect mature

microRNAs (448):
hsa-let-7a-2-3p, hsa-let-7a-5p, hsa-let-7b-5p, hsa-let-7c-3p, hsa-let-7c-5p, hsa-let-7d-5p, hsa-let-7e-5p, hsa-let-7f-5p, hsa-let-7g-3p, hsa-let-7g-5p, hsa-let-7i-5p, hsa-miR-101-5p, hsa-miR-106b-5p, hsa-miR-10a-3p, hsa-miR-1182, hsa-miR-1193, hsa-miR-122-5p, hsa-miR-1225-3p, hsa-miR-1228-3p, hsa-miR-1229-3p, hsa-miR-1233-3p, hsa-miR-1247-3p, hsa-miR-125a-3p, hsa-miR-125b-2-3p, hsa-miR-125b-5p,
hsa-miR-126-5p, hsa-miR-1266-5p, hsa-miR-1271-3p, hsa-miR-1272, hsa-miR-1273h-5p, hsa-miR-1275, hsa-miR-128-3p, hsa-miR-1294, hsa-miR-1301-3p, hsa-miR-1306-5p, hsa-miR-130a-3p, hsa-miR-130b-3p, hsa-miR-130b-5p, hsa-miR-1322, hsa-miR-1324, hsa-miR-136-5p, hsa-miR-140-3p, hsa-miR-143-5p, hsa-miR-1468-3p, hsa-miR-149-3p, hsa-miR-149-5p, hsa-miR-155-5p, hsa-miR-17-5p, hsa-miR-181a-5p, hsa-miR-181b-5p,
hsa-miR-181c-5p, hsa-miR-181d-5p, hsa-miR-1827, hsa-miR-183-5p, hsa-miR-186-3p, hsa-miR-18a-3p, hsa-miR-18a-5p, hsa-miR-18b-5p, hsa-miR-1911-5p, hsa-miR-192-5p, hsa-miR-193b-3p, hsa-miR-194-3p, hsa-miR-196a-5p, hsa-miR-197-3p, hsa-miR-19a-3p, hsa-miR-19b-3p, hsa-miR-202-3p, hsa-miR-202-5p, hsa-miR-20a-5p, hsa-miR-20b-5p, hsa-miR-21-5p, hsa-miR-210-3p, hsa-miR-2110, hsa-miR-2115-3p, hsa-miR-2115-5p,
hsa-miR-212-5p, hsa-miR-215-3p, hsa-miR-215-5p, hsa-miR-216a-3p, hsa-miR-216a-5p, hsa-miR-216b-5p, hsa-miR-218-5p, hsa-miR-219b-3p, hsa-miR-221-3p, hsa-miR-223-5p, hsa-miR-2355-5p, hsa-miR-24-3p, hsa-miR-2467-3p, hsa-miR-25-5p, hsa-miR-26b-5p, hsa-miR-27a-3p, hsa-miR-27b-3p, hsa-miR-27b-5p, hsa-miR-300, hsa-miR-301a-3p, hsa-miR-301b-3p, hsa-miR-302a-5p, hsa-miR-302c-5p, hsa-miR-302f, hsa-miR-3065-3p,
hsa-miR-30b-3p, hsa-miR-30b-5p, hsa-miR-30c-1-3p, hsa-miR-30c-2-3p, hsa-miR-3121-3p, hsa-miR-3121-5p, hsa-miR-3122, hsa-miR-3124-3p, hsa-miR-3126-5p, hsa-miR-3134, hsa-miR-3135b, hsa-miR-3143, hsa-miR-3147, hsa-miR-3149, hsa-miR-3153, hsa-miR-3160-3p, hsa-miR-3162-5p, hsa-miR-3163, hsa-miR-3170, hsa-miR-3176, hsa-miR-3183, hsa-miR-3189-3p, hsa-miR-3189-5p, hsa-miR-3190-5p, hsa-miR-320a-3p,
hsa-miR-324-3p, hsa-miR-328-3p, hsa-miR-330-3p, hsa-miR-335-3p, hsa-miR-339-5p, hsa-miR-33b-3p, hsa-miR-340-5p, hsa-miR-342-3p, hsa-miR-342-5p, hsa-miR-34a-5p, hsa-miR-3613-3p, hsa-miR-3613-5p, hsa-miR-3617-5p, hsa-miR-3646, hsa-miR-3650, hsa-miR-3652, hsa-miR-3659, hsa-miR-3662, hsa-miR-3663-5p, hsa-miR-3666, hsa-miR-3670, hsa-miR-3671, hsa-miR-3675-3p, hsa-miR-3681-3p, hsa-miR-3689a-3p,
hsa-miR-3689b-3p, hsa-miR-3689c, hsa-miR-3689d, hsa-miR-369-3p, hsa-miR-370-5p, hsa-miR-371a-3p, hsa-miR-371a-5p, hsa-miR-371b-3p, hsa-miR-371b-5p, hsa-miR-372-5p, hsa-miR-373-5p, hsa-miR-376a-3p, hsa-miR-376b-3p, hsa-miR-377-5p, hsa-miR-382-5p, hsa-miR-383-3p, hsa-miR-3913-5p, hsa-miR-3922-3p, hsa-miR-3926, hsa-miR-3929, hsa-miR-3934-3p, hsa-miR-3934-5p, hsa-miR-3936, hsa-miR-3940-3p, hsa-miR-3943,
hsa-miR-3977, hsa-miR-421, hsa-miR-423-3p, hsa-miR-4264, hsa-miR-4267, hsa-miR-4271, hsa-miR-4278, hsa-miR-4282, hsa-miR-4284, hsa-miR-4295, hsa-miR-4307, hsa-miR-432-3p, hsa-miR-4323, hsa-miR-4423-5p, hsa-miR-4425, hsa-miR-4427, hsa-miR-4430, hsa-miR-4433a-3p, hsa-miR-4435, hsa-miR-4436a, hsa-miR-4436b-3p, hsa-miR-4447, hsa-miR-4448, hsa-miR-4457, hsa-miR-4458,
hsa-miR-4472, hsa-miR-4477a, hsa-miR-4478, hsa-miR-4487, hsa-miR-449a, hsa-miR-4500, hsa-miR-4502, hsa-miR-4503, hsa-miR-450a-1-3p, hsa-miR-4518, hsa-miR-4524b-3p, hsa-miR-4525, hsa-miR-4536-5p, hsa-miR-454-3p, hsa-miR-455-3p, hsa-miR-4632-5p, hsa-miR-4640-5p, hsa-miR-4649-3p, hsa-miR-4651, hsa-miR-4652-3p, hsa-miR-4658, hsa-miR-4662a-3p, hsa-miR-4664-5p, hsa-miR-4665-5p, hsa-miR-4666b,
hsa-miR-4668-3p, hsa-miR-4680-3p, hsa-miR-4684-5p, hsa-miR-4694-5p, hsa-miR-4700-3p, hsa-miR-4711-3p, hsa-miR-4713-3p, hsa-miR-4716-3p, hsa-miR-4716-5p, hsa-miR-4720-3p, hsa-miR-4722-5p, hsa-miR-4723-3p, hsa-miR-4723-5p, hsa-miR-4725-3p, hsa-miR-4726-5p, hsa-miR-4728-5p, hsa-miR-4738-5p, hsa-miR-4747-5p, hsa-miR-4756-3p, hsa-miR-4760-3p, hsa-miR-4762-5p, hsa-miR-4768-3p, hsa-miR-4778-5p, hsa-miR-4779, hsa-miR-4786-5p,
hsa-miR-4790-3p, hsa-miR-4793-5p, hsa-miR-4795-3p, hsa-miR-4797-3p, hsa-miR-4798-5p, hsa-miR-4804-3p, hsa-miR-483-3p, hsa-miR-485-5p, hsa-miR-493-5p, hsa-miR-496, hsa-miR-499a-3p, hsa-miR-499b-3p, hsa-miR-5000-3p, hsa-miR-5003-3p, hsa-miR-5007-3p, hsa-miR-5009-3p, hsa-miR-5010-5p, hsa-miR-504-3p, hsa-miR-5089-3p, hsa-miR-511-3p, hsa-miR-513b-5p, hsa-miR-515-3p, hsa-miR-516a-3p, hsa-miR-516b-3p, hsa-miR-5186,
hsa-miR-5187-3p, hsa-miR-5190, hsa-miR-5196-3p, hsa-miR-5196-5p, hsa-miR-519a-3p, hsa-miR-519b-3p, hsa-miR-519c-3p, hsa-miR-519d-3p, hsa-miR-519e-3p, hsa-miR-520a-5p, hsa-miR-520d-5p, hsa-miR-524-5p, hsa-miR-525-5p, hsa-miR-526b-5p, hsa-miR-543, hsa-miR-548aj-5p, hsa-miR-548at-5p, hsa-miR-548aw, hsa-miR-548az-5p, hsa-miR-548c-3p, hsa-miR-548f-5p, hsa-miR-548g-5p, hsa-miR-548p, hsa-miR-548s, hsa-miR-548t-5p,
hsa-miR-548x-5p, hsa-miR-550a-3-5p, hsa-miR-550a-5p, hsa-miR-5571-5p, hsa-miR-5572, hsa-miR-5579-3p, hsa-miR-558, hsa-miR-5586-5p, hsa-miR-5587-5p, hsa-miR-5681a, hsa-miR-5689, hsa-miR-5693, hsa-miR-570-3p, hsa-miR-574-5p, hsa-miR-580-3p, hsa-miR-580-5p, hsa-miR-600, hsa-miR-604, hsa-miR-605-5p, hsa-miR-607, hsa-miR-6073, hsa-miR-608, hsa-miR-6080, hsa-miR-6086, hsa-miR-609,
hsa-miR-6131, hsa-miR-6134, hsa-miR-615-3p, hsa-miR-616-5p, hsa-miR-625-5p, hsa-miR-626, hsa-miR-627-5p, hsa-miR-632, hsa-miR-641, hsa-miR-647, hsa-miR-6499-3p, hsa-miR-6501-5p, hsa-miR-6513-5p, hsa-miR-6516-5p, hsa-miR-658, hsa-miR-664a-3p, hsa-miR-665, hsa-miR-6728-3p, hsa-miR-6731-5p, hsa-miR-6732-5p, hsa-miR-6733-5p, hsa-miR-6735-5p, hsa-miR-6736-3p, hsa-miR-6737-5p, hsa-miR-6739-5p,
hsa-miR-6746-5p, hsa-miR-6747-5p, hsa-miR-6755-3p, hsa-miR-6756-5p, hsa-miR-6757-5p, hsa-miR-6762-3p, hsa-miR-6766-5p, hsa-miR-6769a-3p, hsa-miR-6769b-3p, hsa-miR-6771-3p, hsa-miR-6771-5p, hsa-miR-6773-3p, hsa-miR-6777-3p, hsa-miR-6779-5p, hsa-miR-6780a-5p, hsa-miR-6780b-5p, hsa-miR-6782-3p, hsa-miR-6782-5p, hsa-miR-6785-5p, hsa-miR-6787-3p, hsa-miR-6788-5p, hsa-miR-6789-5p, hsa-miR-6790-5p, hsa-miR-6792-5p, hsa-miR-6794-5p,
hsa-miR-6796-3p, hsa-miR-6798-5p, hsa-miR-6799-5p, hsa-miR-6801-5p, hsa-miR-6804-5p, hsa-miR-6805-5p, hsa-miR-6807-5p, hsa-miR-6808-5p, hsa-miR-6812-5p, hsa-miR-6816-3p, hsa-miR-6819-5p, hsa-miR-6824-5p, hsa-miR-6825-5p, hsa-miR-6842-3p, hsa-miR-6843-3p, hsa-miR-6847-3p, hsa-miR-6848-3p, hsa-miR-6849-3p, hsa-miR-6851-5p, hsa-miR-6854-5p, hsa-miR-6855-5p, hsa-miR-6863, hsa-miR-6867-5p, hsa-miR-6870-5p, hsa-miR-6873-5p,
hsa-miR-6875-5p, hsa-miR-6876-3p, hsa-miR-6878-5p, hsa-miR-6879-5p, hsa-miR-6880-5p, hsa-miR-6883-5p, hsa-miR-6884-5p, hsa-miR-6885-3p, hsa-miR-6888-5p, hsa-miR-6893-5p, hsa-miR-6894-5p, hsa-miR-6895-5p, hsa-miR-7106-5p, hsa-miR-7111-3p, hsa-miR-7111-5p, hsa-miR-7154-3p, hsa-miR-7160-5p, hsa-miR-7162-3p, hsa-miR-7162-5p, hsa-miR-744-3p, hsa-miR-744-5p, hsa-miR-764, hsa-miR-765, hsa-miR-766-5p, hsa-miR-7843-5p,
hsa-miR-7844-5p, hsa-miR-7845-5p, hsa-miR-7847-3p, hsa-miR-7975, hsa-miR-7977, hsa-miR-8057, hsa-miR-8080, hsa-miR-8085, hsa-miR-8088, hsa-miR-887-5p, hsa-miR-9-5p, hsa-miR-924, hsa-miR-92a-1-5p, hsa-miR-92a-2-5p, hsa-miR-92a-3p, hsa-miR-93-3p, hsa-miR-93-5p, hsa-miR-940, hsa-miR-943, hsa-miR-944, hsa-miR-98-5p, hsa-miR-99a-3p, hsa-miR-99b-3p

microRNA set: mitotic sister chromatid cohesion (GO:0007064)
